peroxisome (GO:0005777)
Caenorhabditis elegans, WormEnrichr library GO Cellular Component AutoRIF Predicted zscore

Set type: genes predicted for the term from their co-expression with genes already linked to it

Genes (200):
ctl-1, tmem-24, unc-83, T20B3.1, nhr-5, fln-2, plc-2, dlk-1, frm-7, T04B8.5, daf-22, jph-1, mab-31, soc-2, tep-1, pmp-2, lonp-2, alp-1, ucr-2.1, ncx-2, zipt-2.1, lin-14, azin-1, kin-29, plc-1,
vha-5, sma-9, acs-5, acs-17, ipla-7, ptr-24, egl-15, sma-5, egl-10, R11F4.1, Y32F6B.1, gtl-1, bam-2, fdgt-1, M04C3.1, F14B8.5, ppm-2, zfh-2, ifd-1, vha-15, lin-18, sma-10, oac-46, Y70G10A.3, egl-8,
unc-82, fbxl-1, alh-12, lfe-2, maph-1.1, alh-3, C38H2.2, hum-5, eps-8, acs-14, blmp-1, ncs-2, F13D11.4, nrfl-1, math-26, fbl-1, fshr-1, kcc-2, dec-7, acox-1.6, nep-2, acds-10, ZC190.4, pat-12, C34F6.10,
adt-2, adah-1, nhr-45, sek-1, dhs-28, pmp-4, pde-6, ifb-1, hpd-1, inx-16, smp-2, nhr-14, dnbp-1, ace-2, ZK1290.13, ampd-1, wdr-62, F28C1.3, F55H12.3, tps-1, emb-9, cysl-1, fut-8, unc-53, F42G2.2,
ceh-18, gob-1, apm-1, tax-6, hex-2, fut-1, tps-2, nhr-3, srr-4, hlb-1, R07E3.1, saeg-1, kin-2, F46G10.2, mrp-1, lim-9, hda-4, catp-7, nkb-3, deb-1, F42C5.9, gei-1, itx-1, acox-3, F32B5.6,
nkb-1, C44H9.5, ncr-1, pbo-4, mlk-1, ifb-2, pes-7, pcp-1, dapk-1, ras-2, sma-6, dct-6, T23F2.2, Y47G6A.5, T01E8.1, acs-22, mca-2, nhl-1, gly-6, hmit-1.3, ZK550.6, cest-26, acs-7, tub-2, egl-44,
F54D1.6, klf-1, acy-3, F43B10.1, camt-1, C14A4.12, ifo-1, F46H5.7, ifp-1, prx-13, kgb-1, unc-43, dnj-20, best-14, gcp-2.1, C39H7.4, hacl-1, pes-4, K03A11.5, ctl-2, sup-37, egl-19, scav-1, klp-4, tpa-1,
acox-1.1, inx-15, atgp-1, cpna-1, rskn-2, hif-1, shn-1, bar-1, inx-5, Y54F10AM.8, pmt-1, gid-2, vhp-1, T19D12.6, F07A11.4, exc-5, rig-6, cpz-2, unk-1, mct-4, F07H5.5, C49A9.6, catp-1, hir-1, trak-1
